Organism: Homo sapiens
Source: DisGeNET, curated associations
Class: Disease or Syndrome

Associated genes (16):
- PEX1 (peroxisomal biogenesis factor 1): score 0.80; CTD, GENOMICS_ENGLAND; 5 papers
- PEX6 (peroxisomal biogenesis factor 6): score 0.56; CTD, GENOMICS_ENGLAND; 2 papers
- PEX3 (peroxisomal biogenesis factor 3): score 0.56; CTD, GENOMICS_ENGLAND; 1 papers
- PEX2 (peroxisomal biogenesis factor 2): score 0.54; CTD, GENOMICS_ENGLAND; 1 papers
- PEX16 (peroxisomal biogenesis factor 16): score 0.54; CTD, GENOMICS_ENGLAND; 3 papers
- PEX12 (peroxisomal biogenesis factor 12): score 0.53; CTD, GENOMICS_ENGLAND; 2 papers
- PEX10 (peroxisomal biogenesis factor 10): score 0.52; CTD, GENOMICS_ENGLAND; 5 papers
- PEX14 (peroxisomal biogenesis factor 14): score 0.52; CTD, GENOMICS_ENGLAND; 2 papers
- PEX11B (peroxisomal biogenesis factor 11 beta): score 0.51; ORPHANET; 1 papers
- PEX26 (peroxisomal biogenesis factor 26): score 0.51; CTD, GENOMICS_ENGLAND; 2 papers
- PEX19 (peroxisomal biogenesis factor 19): score 0.50; CTD, GENOMICS_ENGLAND; 1 papers
- PEX5 (peroxisomal biogenesis factor 5): score 0.34; GENOMICS_ENGLAND; 0 papers
- HSD17B4 (hydroxysteroid 17-beta dehydrogenase 4): score 0.33; CTD; 1 papers
- ABCD3 (ATP binding cassette subfamily D member 3): score 0.32; CTD; 1 papers
- PEX13 (peroxisomal biogenesis factor 13): score 0.31; CTD; 2 papers
- PEX11A (peroxisomal biogenesis factor 11 alpha): score 0.30; GENOMICS_ENGLAND; 2 papers

Disease: Zellweger Syndrome
UMLS: C0043459
